# mitochondrial inner boundary membrane

Organism: Drosophila melanogaster
Source: Gene Ontology annotations
Aspect: cellular component
Evidence codes: IMP mutant phenotype; ISS sequence or structural similarity

The portion of the mitochondrial inner membrane that is not invaginated to form cristae. The inner boundary membrane lies parallel to the outer membrane.

Genes annotated directly (1):
- OXA1L (OXA1L mitochondrial inner membrane protein): located in, IMP PMID:31746672; ISS

Identifier: GO:0097002
Synonyms: inner bounding mitochondrial membrane
Parent terms: is a cellular anatomical structure; part of mitochondrial inner membrane
